Relations of Homo sapiens NKX2-3 in curated interaction databases, through Pathway Commons

NKX2-3 interacts with ESR2 (BioGRID) [PMID 29509190]; GTF2A1L (IntAct/BioGRID) [PMID 20211142]; NFATC1 (IntAct) [PMID 21803625]; SRF (HPRD) [PMID 11457859]; TRIM25 (BioGRID) [PMID 29117863]; ZNF212 (IntAct/BioGRID) [PMID 18255255].